Organism: Salmonella enterica Typhimurium LT2
Source: iModulonDB, dataset core
Method: independent component analysis of an RNA expression compendium
Expression variance explained: 0.47%

Member genes:
- yaaY (STM0044): putative cytoplasmic protein [Function unknown]
- yccX (STM1083): putative phosphohydrolase [Energy production and conversion]

iModulon: unchar-5 iModulon
Category: Uncharacterized
